# nuclear-transcribed mRNA catabolic process, no-go decay

Organism: Schizosaccharomyces pombe
Source: Gene Ontology annotations
Aspect: biological process
Evidence codes: IBA biological aspect of ancestor; IEA electronic annotation; ISO sequence orthology; NAS non-traceable author statement

The chemical reactions and pathways resulting in the breakdown of the transcript body of a nuclear-transcribed mRNA with stalls in translation elongation.

Genes annotated directly (3):
- hbs1 (translation release factor complex GTPase subunit): involved in, NAS PMID:20890290; ISO
- cue2 (SMR domain-containing protein): involved in, ISO
- dom34 (translation release factor eRF1 family protein): involved in, NAS PMID:20890290; IEA; IBA

Complexes and other annotated entities (1):
- DOM34-HBS1 ribosome dissociation complex: involved in, NAS PMID:20890290

Identifier: GO:0070966
Synonyms: no-go decay; no-go mRNA decay; nuclear-transcribed mRNA breakdown, no-go decay; nuclear-transcribed mRNA catabolism, no-go decay; nuclear-transcribed mRNA degradation, no-go decay
Parent terms: is a nuclear-transcribed mRNA catabolic process
